Organism: Homo sapiens
Source: ScType database
Tissue: Brain

Expressed markers (4):
- GAP43 (growth associated protein 43)
- NCAM1 (neural cell adhesion molecule 1)
- NGFR (nerve growth factor receptor)
- SOX10 (SRY-box transcription factor 10)

Cell type: Non myelinating Schwann cells, Brain
